Organism: Candida albicans SC5314
Source: Gene Ontology annotations
Aspect: cellular component
Evidence codes: IEA electronic annotation

Genes annotated directly: located in, IEA (6):
- DBF2 (serine/threonine-protein kinase)
- CAALFM_C106700WA (uncharacterized protein)
- CDC14 (phosphoprotein phosphatase)
- CMP1 (calcineurin catalytic subunit A)
- CST20 (mitogen-activated protein kinase kinase kinase kinase)
- ACT1 (actin)

GO term: mitotic actomyosin contractile ring, intermediate layer
The region of the mitotic actomyosin ring in between the proximal layer and the actin filament layer. This region contains the accessory protein network, some actin filaments and connections between the proximal layer and the actin filament layer.
Identifier: GO:0120105
Synonyms: actomyosin contractile ring, intermediate layer
Parent terms: is a cellular anatomical structure; part of mitotic actomyosin contractile ring
